LINC02438
Homo sapiens, Enrichr library lncHUB lncRNA Co-Expression

Set type: genes whose expression correlates most with the named gene across public RNA-seq samples
Resource: https://amp.pharm.mssm.edu/lnchub/

Genes (100):
- FAM90A1 (family with sequence similarity 90 member A1)
- RCN2 (reticulocalbin 2)
- ASRGL1 (asparaginase and isoaspartyl peptidase 1)
- M1AP (meiosis 1 associated protein)
- FAM171A2 (family with sequence similarity 171 member A2)
- RPS27A (ribosomal protein S27a)
- TATDN1 (TatD DNase domain containing 1)
- UBE2D2 (ubiquitin conjugating enzyme E2 D2)
- C2orf68 (chromosome 2 open reading frame 68)
- UCP2 (uncoupling protein 2)
- EYA2 (EYA transcriptional coactivator and phosphatase 2)
- IER5L (immediate early response 5 like)
- TLE1 (TLE family member 1, transcriptional corepressor)
- RPS7 (ribosomal protein S7)
- UBE2E3 (ubiquitin conjugating enzyme E2 E3)
- MUC16 (mucin 16, cell surface associated)
- CMTM7 (CKLF like MARVEL transmembrane domain containing 7)
- LIMS4 (LIM zinc finger domain containing 4)
- TMEM14B (transmembrane protein 14B)
- POLR2I (RNA polymerase II subunit I)
- OST4 (oligosaccharyltransferase complex subunit 4, non-catalytic)
- CCNA1 (cyclin A1)
- PRR7 (proline rich 7, synaptic)
- HOXB4 (homeobox B4)
- BANF1 (barrier to autointegration nuclear assembly factor 1)
- ESPN (espin)
- WFDC2 (WAP four-disulfide core domain 2)
- LYPD1 (LY6/PLAUR domain containing 1)
- H2AX (H2A.X variant histone)
- TMEM179B (transmembrane protein 179B)
- MIX23 (mitochondrial matrix import factor 23)
- GPR39 (G protein-coupled receptor 39)
- ADRA2C (adrenoceptor alpha 2C)
- SAMD1 (sterile alpha motif domain containing 1)
- MOSPD3 (motile sperm domain containing 3)
- SOX12 (SRY-box transcription factor 12)
- OTUB1 (OTU deubiquitinase, ubiquitin aldehyde binding 1)
- STX18 (syntaxin 18)
- EMX2 (empty spiracles homeobox 2)
- FGF18 (fibroblast growth factor 18)
- MEN1 (menin 1)
- ERI3 (ERI1 exoribonuclease family member 3)
- RNF5 (ring finger protein 5)
- FOLR1 (folate receptor alpha)
- TMA7 (translation machinery associated 7 homolog)
- DOK7 (docking protein 7)
- ZNF738 (zinc finger protein 738)
- SAMD10 (sterile alpha motif domain containing 10)
- HOXD3 (homeobox D3)
- LIPT2 (lipoyl(octanoyl) transferase 2)
- SPON1 (spondin 1)
- RBM38 (RNA binding motif protein 38)
- RPS10-NUDT3 (RPS10-NUDT3 readthrough)
- CITED4 (Cbp/p300 interacting transactivator with ED-rich tail 4)
- NXNL2 (nucleoredoxin like 2)
- C6orf52 (chromosome 6 open reading frame 52)
- HSF1 (heat shock transcription factor 1)
- PARS2 (prolyl-tRNA synthetase 2, mitochondrial)
- ISYNA1 (inositol-3-phosphate synthase 1)
- PHACTR4 (phosphatase and actin regulator 4)
- WT1 (WT1 transcription factor)
- MEX3A (mex-3 RNA binding family member A)
- IL4I1 (interleukin 4 induced 1)
- CDK16 (cyclin dependent kinase 16)
- LEMD1 (LEM domain containing 1)
- ZNF579 (zinc finger protein 579)
- CLDN3 (claudin 3)
- EHMT2 (euchromatic histone lysine methyltransferase 2)
- ZNF503 (zinc finger protein 503)
- TEAD2 (TEA domain transcription factor 2)
- NR2F6 (nuclear receptor subfamily 2 group F member 6)
- VDAC2 (voltage dependent anion channel 2)
- RPP38 (ribonuclease P/MRP subunit p38)
- DNAJB13 (DnaJ heat shock protein family (Hsp40) member B13)
- KLHL14 (kelch like family member 14)
- TIMCC (TIM double twin CX3C motif chaperone)
- MIF (macrophage migration inhibitory factor)
- LPAR3 (lysophosphatidic acid receptor 3)
- MDK (midkine)
- RHEX (regulator of hemoglobinization and erythroid cell expansion)
- DPY30 (dpy-30 histone methyltransferase complex regulatory subunit)
- AKAP19 (A-kinase anchoring protein 19)
- MRPL3 (mitochondrial ribosomal protein L3)
- RPS10 (ribosomal protein S10)
- TMEM223 (transmembrane protein 223)
- HOXD4 (homeobox D4)
- TGIF2 (TGFB induced factor homeobox 2)
- SOX17 (SRY-box transcription factor 17)
- REC8 (REC8 meiotic cohesin complex component)
- LIMS3 (LIM zinc finger domain containing 3)
- CDKN2A (cyclin dependent kinase inhibitor 2A)
- MEIS1 (Meis homeobox 1)
- CTXN1 (cortexin 1)
- ZSWIM4 (zinc finger SWIM-type containing 4)
- KCNK15 (potassium two pore domain channel subfamily K member 15)
- AGBL5 (AGBL carboxypeptidase 5)
- DYRK1B (dual specificity tyrosine phosphorylation regulated kinase 1B)
- LRRC61 (leucine rich repeat containing 61)
- DOK5 (docking protein 5)
- ZNF467 (zinc finger protein 467)
